GO term: energy homeostasis
Species: Arabidopsis thaliana
Database: Gene Ontology annotations
Description: Any process involved in the balance between food intake (energy input) and energy expenditure.
Identifier: GO:0097009
Parent terms: is a multicellular organismal-level homeostasis
Aspect: biological process
Evidence codes: IMP mutant phenotype

Genes annotated directly (2):
- AT4G35270 (Plant regulator RWP-RK family protein): involved in, IMP PMID:36752317
- AMK2 (adenosine monophosphate kinase): involved in, IMP PMID:18162585
